# Familial hyperprolactinemia ORPHA:397685

Organism: Homo sapiens
Source: Enrichr library Orphanet Augmented 2021
Set type: genes associated with a disease
Resource: http://www.orphadata.org/

Genes (101):
A1CF ACSS3 AGR2 AGR3 AGXT2 AMBP APOC3 ARHGEF10L ARHGEF38 ARSD AZGP1 AZGP1P1 C11orf52 C1orf210 C9orf152 CAPN13 CDC50B CDH1 CHDH CLDN3 CLDN4 CLRN3 CXCL12 DSC2 ELF3
EPCAM ERBB3 ESR1 ESRP1 ESRP2 F7 FABP1 FBP1 FMO5 FTLP14 GBA3 GOLT1A GRHL2 GUCY2C HGD HMGCS2 HNMT HPN KIF12 LAD1 LRRC31 MALRD1 MARVELD3 MLPH MOGAT2
NAT2 NR1H4 OCLN OVOL1 PAH PBLD PDZK1 PGCKA1 PGR PIK3C2G PLA2G12B PLA2G2A PLA2G4F PLEKHG6 PRLR PRR15L PRSS8 RAB17 RBBP8NL RBM47 SCUBE2 SELENOP SERPINA1 SERPINA11 SERPINA4
SERPINA6 SLC17A4 SLC28A1 SLC2A2 SLC39A5 SMIM14 SMPDL3A SOWAHB SPINK1 SPTSSB ST14 STAP2 STARD10 TDRD5 TFF1 TFF3 TM4SF5 TMEM45B TMPRSS2 TTC39A UGT2A3 UGT2B15 UNC93A VIL1 XBP1
ZG16
